Therapeutic Target Database, successful target

Drugs by highest clinical status
Approved: Cyclobenzaprine (antagonist); Ketanserin (antagonist); Perospirone (modulator); Mianserin (antagonist)
Phase 3: Bis(olanzapine) pamoate monohydrate (modulator)
Phase 2: TGOF02N (modulator); Nexopamil (modulator); TGWOOAA (antagonist); FKB01MD (inhibitor)
Phase 1: AMAP-102 (antagonist)
Patented: Heterocyclic-tetracyclic tetrahydrofuran derivative 1 (antagonist)
Discontinued in Phase 3: Ritanserin (antagonist)
Discontinued in Phase 2: ICI-170809 (modulator); SUN-C5174 (antagonist)
Discontinued in Phase 1: Beloxepin (modulator); SUN-9221 (modulator)
Terminated: MDL-28133A (modulator); NPC-18166 (modulator); Dotarizine (modulator); Emopamil (modulator); AHR-16303B (modulator); E-2040 (modulator)
Investigative: Metrenperone (antagonist)

Function: G-protein coupled receptor for 5-hydroxytryptamine (serotonin). Also functions as a receptor for various drugs and psychoactive substances, including mescaline, psilocybin, 1-(2,5- dimethoxy-4-iodophenyl)-2-aminopropane (DOI) and lysergic acid diethylamide (LSD). Ligand binding causes a conformation change that triggers signaling via guanine nucleotide-binding proteins (G proteins) and modulates the activity of down-stream effectors. Beta-arrestin family members inhibit signaling via G proteins and mediate activation of alternative signaling pathways. Signaling activates phospholipase C and a phosphatidylinositol-calcium second messenger system that modulates the activity of phosphatidylinositol 3-kinase and promotes the release of Ca(2+) ions from intracellular stores. Affects neural activity, perception, cognition and mood. Plays a role in the regulation of behavior, including responses to anxiogenic situations and psychoactive substances. Plays a role in intestinal smooth muscle contraction, and may play a role in arterial vasoconstriction.
Class: GPCR rhodopsin
Synonyms: Serotonin receptor 2; 5-hydroxytryptamine receptor 2; 5-HT2 receptor
Target: 5-HT 2 receptor (5HT2R)
